# Set3 complex

Organism: Aspergillus nidulans FGSC A4
Source: Gene Ontology annotations
Aspect: cellular component
Evidence codes: IBA biological aspect of ancestor; IEA electronic annotation

A histone deacetylase complex that is involved in transcriptional regulation. In S. cerevisiae, this complex consists of Set3p, Snt1p, Hos4p, Sif2p, Cpr1p, Hos2p, and Hst1p.

Genes annotated directly (3):
- ANIA_03693 (SIF2 family protein): part of, IBA
- ANIA_08076 (MYB DNA-binding domain protein): part of, IBA
- hosA (histone deacetylase HOS2): part of, IEA

Identifier: GO:0034967
Synonyms: HDAC3 complex; SET3C
Parent terms: is a histone deacetylase complex; part of nuclear chromosome; part of chromatin
